Gene list: Gene regulatory network modelling somitogenesis (Homo sapiens)
Species: Homo sapiens
Database: Harmonizome dataset WikiPathways Pathways
Link: http://www.wikipathways.org/instance/WP2854_r79970
Set type: pathway

Genes (11):
- DLL1 (delta like canonical Notch ligand 1)
- EPHA4 (EPH receptor A4)
- FGF8 (fibroblast growth factor 8)
- HES1 (hes family bHLH transcription factor 1)
- HES7 (hes family bHLH transcription factor 7)
- LFNG (LFNG O-fucosylpeptide 3-beta-N-acetylglucosaminyltransferase)
- MESP2 (mesoderm posterior bHLH transcription factor 2)
- NOTCH1 (notch receptor 1)
- RIPPLY2 (ripply transcriptional repressor 2)
- TBX6 (T-box transcription factor 6)
- WNT3A (Wnt family member 3A)
